positive regulation of striated muscle cell apoptotic process
Rattus norvegicus, Gene Ontology annotations

Any process that increases the rate or extent of striated muscle cell apoptotic process, a form of programmed cell death induced by external or internal signals that trigger the activity of proteolytic caspases whose actions dismantle a striated muscle cell and result in its death.

Identifier: GO:0010663
Parent terms: is a positive regulation of muscle cell apoptotic process; is a regulation of striated muscle cell apoptotic process
Regulates: positively regulates striated muscle cell apoptotic process
Child terms with annotated genes: positive regulation of cardiac muscle cell apoptotic process (35)
Aspect: biological process
Evidence codes: IMP mutant phenotype

Genes annotated directly (2):
- Tlr2 (toll-like receptor 2): involved in, IMP PMID:30877771
- Casp12 (caspase 12): involved in, IMP PMID:26801321

Further genes annotated to more specific terms (35):
- Adcy10 (adenylate cyclase 10)
- Adrb1 (adrenoceptor beta 1)
- Adrb2 (adrenoceptor beta 2)
- Agt (angiotensinogen)
- Atp2a2 (ATPase sarcoplasmic/endoplasmic reticulum Ca2+ transporting 2)
- Bnip3 (BCL2 interacting protein 3)
- Camk2a (calcium/calmodulin-dependent protein kinase II alpha)
- Camk2d (calcium/calmodulin-dependent protein kinase II delta)
- Capn1 (calpain 1)
- Capn2 (calpain 2)
- Cxcr2 (C-X-C motif chemokine receptor 2)
- Eif5a (eukaryotic translation initiation factor 5A)
- Fbxo32 (F-box protein 32)
- Fndc1 (fibronectin type III domain containing 1)
- Gata6 (GATA binding protein 6)
- H19 (H19 imprinted maternally expressed transcript)
- Hmgcr (3-hydroxy-3-methylglutaryl-CoA reductase)
- Igfbp3 (insulin-like growth factor binding protein 3)
- Ltk (leukocyte receptor tyrosine kinase)
- Map3k5 (mitogen-activated protein kinase kinase kinase 5)
- Mapk8 (mitogen-activated protein kinase 8)
- Mff (mitochondrial fission factor)
- Mir1 (microRNA 1)
- Mir15b (microRNA 15b)
- Mir16-2 (microRNA 16-2)
- Mir195 (microRNA 195)
- Mir320a (microRNA 320a)
- Mir34a (microRNA 34a)
- Pou4f2 (POU class 4 homeobox 2)
- Pten (phosphatase and tensin homolog)
- Ptpn1 (protein tyrosine phosphatase, non-receptor type 1)
- Smad4 (SMAD family member 4)
- Tigar (TP53 induced glycolysis regulatory phosphatase)
- Tp53 (tumor protein p53)
- Zfas1 (ZNFX1 antisense RNA 1)
